# mmu-miR-491-3p

Organism: Mus musculus
Source: DIANA-TarBase v9

Targets supported by HITS-CLIP (2):
- Bcl11b (B cell leukemia/lymphoma 11B)
- Hectd1 (HECT domain E3 ubiquitin protein ligase 1)
